Organism: Homo sapiens
Source: DGIdb

Targets (25):
- HTR3B (5-hydroxytryptamine receptor 3B): inhibitor; ChEMBL
- SH2B1 (SH2B adaptor protein 1): PharmGKB
- HTR1F (5-hydroxytryptamine receptor 1F): inhibitor; ChEMBL
- ANKS1B (ankyrin repeat and sterile alpha motif domain containing 1B): PharmGKB
- HTR2C (5-hydroxytryptamine receptor 2C): inhibitor; ChEMBL
- DRD2 (dopamine receptor D2): inhibitor; ChEMBL, GuideToPharmacology, TEND, TTD, TdgClinicalTrial
- ABCB1 (ATP binding cassette subfamily B member 1): PharmGKB
- HTR3A (5-hydroxytryptamine receptor 3A): inhibitor; ChEMBL
- HTR2A (5-hydroxytryptamine receptor 2A): inhibitor; ChEMBL
- RABEP1 (rabaptin, RAB GTPase binding effector protein 1): PharmGKB
- HTR1E (5-hydroxytryptamine receptor 1E): inhibitor; ChEMBL
- HTR1B (5-hydroxytryptamine receptor 1B): inhibitor; ChEMBL
- DRD3 (dopamine receptor D3): inhibitor; ChEMBL, TEND, TdgClinicalTrial
- HTR7 (5-hydroxytryptamine receptor 7): inhibitor; ChEMBL
- HTR5A (5-hydroxytryptamine receptor 5A): inhibitor; ChEMBL
- HTR3E (5-hydroxytryptamine receptor 3E): inhibitor; ChEMBL
- HTR3C (5-hydroxytryptamine receptor 3C): inhibitor; ChEMBL
- HTR1D (5-hydroxytryptamine receptor 1D): inhibitor; ChEMBL
- HTR1A (5-hydroxytryptamine receptor 1A): inhibitor; ChEMBL, PharmGKB
- MC4R (melanocortin 4 receptor): PharmGKB
- HTR6 (5-hydroxytryptamine receptor 6): inhibitor; ChEMBL
- HTR4 (5-hydroxytryptamine receptor 4): inhibitor; ChEMBL
- HTR2B (5-hydroxytryptamine receptor 2B): inhibitor; ChEMBL
- HTR3D (5-hydroxytryptamine receptor 3D): inhibitor; ChEMBL
- SNAP25 (synaptosome associated protein 25): PharmGKB

Compound: AMISULPRIDE
